CYREN (Homo sapiens): relations recorded in curated interaction databases

CYREN interacts with ACOX1 (BioGRID) [PMID 33961781]; ATM (BioGRID) [PMID 30017584]; BDH2 (BioGRID) [PMID 33961781]; DHRS11 (BioGRID) [PMID 33961781]; ERCC6L2 (IntAct/BioGRID) [PMID 25416956, 32296183]; FOCAD (BioGRID) [PMID 33961781]; LPCAT4 (BioGRID) [PMID 33961781]; LRRK2 (IntAct/BioGRID) [PMID 29513927]; MFHAS1 (IntAct/BioGRID) [PMID 29513927]; MKLN1 (IntAct/BioGRID) [PMID 32296183]; MRE11 (BioGRID) [PMID 30017584]; NBN (BioGRID) [PMID 30017584]; NHEJ1 (BioGRID) [PMID 30017584]; PAXX (BioGRID) [PMID 30017584]; PRKDC (BioGRID) [PMID 30017584]; PRRC2B (BioGRID) [PMID 33961781]; RAD50 (BioGRID) [PMID 30017584]; RBMXL1 (BioGRID) [PMID 33961781]; TOP3B (BioGRID) [PMID 35748872]; TRIM28 (BioGRID) [PMID 30017584]; UTP11 (BioGRID) [PMID 33961781]; VIRMA (BioGRID) [PMID 33961781]; XRCC4 (BioGRID) [PMID 30017584]; XRCC5 (BioGRID) [PMID 30017584]; XRCC6 (BioGRID) [PMID 30017584].